GATA3-AS1 (GATA3 antisense RNA 1)
Homo sapiens, LncTarD

Positively regulated targets (1):
- COPS5 (COP9 signalosome subunit 5): Triple-negative breast cancer, ceRNA(miR-676-5p), immune evasion(+);cell growth(+); PMID 32687248

Negatively regulated targets (5):
- CD274 (CD274 molecule): Triple-negative breast cancer, immune evasion(+);cell growth(+); PMID 32687248
- CDKN1A (cyclin dependent kinase inhibitor 1A): Hepatocellular carcinoma, cell proliferation(+);cell metastasis(+); PMID 31871924
- TP53 (tumor protein p53): Hepatocellular carcinoma, cell proliferation(+);cell metastasis(+); PMID 31871924
- GATA3 (GATA binding protein 3): Triple-negative breast cancer, expression regulation, cell proliferation(+);cell migration(+);prognosis; PMID 32687248
- PTEN (phosphatase and tensin homolog): Hepatocellular carcinoma, cell proliferation(+);cell metastasis(+); PMID 31871924
